cfa-miR-196b
Canis lupus familiaris, miRDB v6.0

Method: targets predicted by MirTarget, scored from 50 to 100; a score above 80 is most likely real

Predicted targets, score 80 to 90 (17):
- CREBL2 (cAMP responsive element binding protein like 2)
- STXBP3 (syntaxin binding protein 3)
- CCDC47 (coiled-coil domain containing 47)
- ELAVL4 (ELAV like RNA binding protein 4)
- KCNH7 (potassium voltage-gated channel subfamily H member 7)
- THAP6 (THAP domain containing 6)
- HOXB6 (homeobox B6)
- HOXA9 (homeobox A9)
- RIPOR2 (RHO family interacting cell polarization regulator 2)
- NTN4 (netrin 4)
- PBX1 (PBX homeobox 1)
- NXPE3 (neurexophilin and PC-esterase domain family member 3)
- LAP3 (leucine aminopeptidase 3)
- FAM117B (family with sequence similarity 117 member B)
- LRIG3 (leucine rich repeats and immunoglobulin like domains 3)
- WIPF2 (WAS/WASL interacting protein family member 2)
- IDH3B (isocitrate dehydrogenase (NAD(+)) 3 non-catalytic subunit beta)

Predicted targets, score 90 to 100 (12):
- HOXA5 (homeobox A5)
- PTPRG (protein tyrosine phosphatase receptor type G)
- ZMYND11 (zinc finger MYND-type containing 11)
- SLC9A6 (solute carrier family 9 member A6)
- PACRGL (parkin coregulated like)
- EPC2 (enhancer of polycomb homolog 2)
- ATP8B4 (ATPase phospholipid transporting 8B4 (putative))
- HOXB7 (homeobox B7)
- CCDC175 (coiled-coil domain containing 175)
- NR2C2 (nuclear receptor subfamily 2 group C member 2)
- HOXA7 (homeobox A7)
- IBSP (integrin binding sialoprotein)

Transcript models since retired from RefSeq, score 80 or more (44):
XM_014121861, XM_005622378, XM_005633482, XM_014116597, XM_014110081, XM_546814, XM_014115502, XM_014106394, XM_545369, XM_005622377, XM_014115939, XM_014112668, XM_005624535, XM_005634019, XM_014109574, XM_014121602, XM_005633483, XM_014113990, XM_005628657, XM_005631982, XM_005620658, XM_005637407, XM_014106401, XM_014106389, XM_014110762,
XM_014119693, XM_005640088, XM_005640086, XM_014106390, XM_014106405, XM_014112667, XM_014119694, XM_532580, XM_005625561, XM_014114788, XM_014116596, XM_014110761, XM_545786, XM_545943, XM_014110764, XM_005623718, XM_014106396, XM_005620659, XM_014113989
